Klhl15
Mus musculus, miEAA, NPInter mature

microRNAs (5):
mmu-miR-743b-3p, mmu-miR-1187, mmu-miR-434-3p, mmu-miR-463-3p, mmu-miR-743a-3p
